Organism: Homo sapiens
Source: Harmonizome dataset GeneRIF Biological Term Annotations
Set type: biological term
Association: gene-biological term associations from literature-supported statements describing functions of genes
Measurement: association by literature curation

Genes (148):
HABP2, KDR, SOST, TGM2, PROC, SERPINB4, NID2, FN1, PF4, GSN, ARHGEF2, APOA5, LPL, SERPINB3, ANXA2, RHOA, HS3ST5, LTF, SERPINE2, HPSE, THBS1, COL25A1, ANGPT1, ICAM1, IL1R1,
FURIN, PLAT, RUNX2, FGF1, CXCR4, APLP1, CCL2, SERPIND1, F10, CDKN1B, NTN1, SELP, FGFR2, SERPINA10, KNG1, SELE, COL13A1, SERPINC1, F3, CCN1, FBLN5, VWF, PF4V1, SNCA, ENPP2,
STAB2, HGSNAT, HSPA1A, SERPINF1, VTN, CTSD, KLRD1, PRKCD, MPIG6B, GDNF, FOXA1, ANOS1, PTN, TPSAB1, IL12B, IGF2, FGFBP3, TPSB2, EVA1C, VASH1, BMP2, RPL29, SERPING1, IAPP, TFPI2,
FGF2, RNASE3, IL1B, FGG, EFEMP2, CTSL, DCC, PRL, MAPK14, ELANE, KLRK1, HSPG2, CALB2, VEGFD, IGFBP5, F2, HBEGF, TNF, F2R, MDK, EFEMP1, FST, GPIHBP1, CXCL12, CFH,
MIR10B, NCR1, F5, APOE, MIR633, IGFBP2, JUN, RELA, CXCL8, GFRA1, CR1, PECAM1, PRNP, IFNK, DFFB, LACRT, TIMP1, C3, WNT7A, TNFAIP6, IL10, CFHR5, EGR1, COL18A1, CMA1,
B2M, SERPINE1, APOH, VEGFA, TFPI, IL6, SFRP1, RET, APP, BGLAP, BACE1, ROCK1, SERPINA5, MMP9, CSF2, NOS3, SDC1, FBN1, TPPP, FGFR1, MAPT, SULF2, HRG

Gene set: heparin
A highly sulfated linear glycosaminoglycan comprising complex patterns of uronic acid-(1->4)-D-glucosamine repeating subunits. Used as an injectable anticoagulant, it has the highest negative charge density of any known biological molecule. (Chemical Entities of Biological Interest Ontology, CHEBI_28304)
